# Leukemia_Falt05_50genes_UpRegulatedVH3a

Organism: Homo sapiens
Source: GeneSigDB
Tissue: Leukemia
Study organism: Human
Platform: affy_HG-U95Av2
Source paper: PMID 15817677, TableS2c1

Table S2c. Genes upregulated in VH3-21+ B-CLLa

Genes (41):
- ACTN4 (actinin alpha 4)
- ARHGEF1 (Rho guanine nucleotide exchange factor 1)
- ATOSB (atos homolog B)
- ATXN2L (ataxin 2 like)
- CD22 (CD22 molecule)
- CDC34 (cell division cycle 34, ubiquitin conjugating enzyme)
- CYP2A13 (cytochrome P450 family 2 subfamily A member 13)
- E2F4 (E2F transcription factor 4)
- EIF4G1 (eukaryotic translation initiation factor 4 gamma 1)
- EWSR1 (EWS RNA binding protein 1)
- FKBP1A (FKBP prolyl isomerase 1A)
- FLNA (filamin A)
- FPR2 (formyl peptide receptor 2)
- HMGA1 (high mobility group AT-hook 1)
- HSPB2 (heat shock protein family B (small) member 2)
- IGHV3-23 (immunoglobulin heavy variable 3-23)
- IGHV3-7 (immunoglobulin heavy variable 3-7)
- KDM5C (lysine demethylase 5C)
- MIR25 (microRNA 25)
- MLH1 (mutL homolog 1)
- NFATC1 (nuclear factor of activated T cells 1)
- OGG1 (8-oxoguanine DNA glycosylase)
- OPLAH (5-oxoprolinase, ATP-hydrolysing)
- PPP5C (protein phosphatase 5 catalytic subunit)
- PQBP1 (polyglutamine binding protein 1)
- PTK2B (protein tyrosine kinase 2 beta)
- PTPN7 (protein tyrosine phosphatase non-receptor type 7)
- SASH3 (SAM and SH3 domain containing 3)
- SLC25A42 (solute carrier family 25 member 42)
- SLC7A6 (solute carrier family 7 member 6)
- SMARCD1 (SWI/SNF related BAF chromatin remodeling complex subunit D1)
- STXBP2 (syntaxin binding protein 2)
- TELO2 (telomere maintenance 2)
- TK1 (thymidine kinase 1)
- TNNT3 (troponin T3, fast skeletal type)
- TOMM40 (translocase of outer mitochondrial membrane 40)
- TOP3BP1 (DNA topoisomerase III beta pseudogene 1)
- TSC22D4 (TSC22 domain family member 4)
- TYMS (thymidylate synthetase)
- VCP (valosin containing protein)
- VDAC1 (voltage dependent anion channel 1)
